Gene set: Restless legs syndrome susceptibility to 6
Species: Homo sapiens
Database: Enrichr library Rare Diseases AutoRIF ARCHS4 Predictions
Set type: genes associated with a disease
Resource: https://amp.pharm.mssm.edu/geneshot/

Genes (200):
ABAT, ABCC6, ABI2, ACSL6, ACSM2A, ACSM2B, ADAMTSL3, ADGRB3, ADGRL3, AGO3, AKAP6, ALDH6A1, AMER2, ANK2, ANK3, ANKRD36, ANKRD36B, ANKS1B, AP3B2, AP4S1, APBA1, APLP1, ARHGAP21, ARHGEF9, ARNT2,
ASGR1, ASPA, ATCAY, ATP2B2, ATP9A, B3GAT1, BSN, C12orf76, CA5A, CACNA1A, CACNB4, CADM2, CAMK2N1, CCDC30, CCT6B, CDKL5, CHL1, CLASP2, CLIP3, CNDP1, CNTN1, CPEB3, CPN2, CREG2, CSRNP3,
CTNNA2, CTNND2, CUX2, DCLK1, DIRAS2, DISP2, DLG2, DLGAP1, DNAAF9, DNAJC6, DNM3, DOCK3, DOK6, DPP6, DPYSL2, DRAXIN, DTNA, ELAVL3, ELAVL4, ELMOD1, ERMN, FAM13C, FEZ1, FGF13, FRRS1L,
FUT9, FZD3, GABBR2, GARNL3, GNAO1, GPM6A, GRIA2, GRIA3, GRIN2B, HCN1, HECW1, HERC2P8, HOOK3, INPP5F, INSYN1, INTU, KALRN, KAT7, KCNC2, KCNV1, KIF1B, KIF3A, KIF3C, KIF5A, KPNA5,
LMO3, LRRC49, LSAMP, MAGI2, MAP1B, MAP2, MAPK8IP2, MAPT, MAST1, MBD5, MCF2L2, MGAT4C, MOBP, MPV17L, MTURN, MYT1L, NAPB, NCAM1, NDRG4, NFASC, NMNAT2, NOVA1, NPFFR1, NREP, NRXN1,
NSG2, NTRK3, PBX1, PCDH9, PDZD7, PEG3, PEX5L, PGM2L1, PHACTR3, PIPOX, PLA2G4C, PLIN5, PLP1, PNMA2, POU3F2, PPFIA2, PPP2R2B, PRRT2, RAB3C, RAPGEF5, RBFOX3, RILPL1, RNFT2, RP11-307A17.2, RP11-722G7.1,
RP3-403A15.5, RPS6KA5, RTN1, RUFY3, RUNX1T1, SCD5, SCN1A, SCN2A, SCN3B, SENP7, SEPTIN3, SEPTIN4, SESTD1, SLC12A5, SLC13A5, SLC1A6, SLC22A17, SLC24A2, SLC27A5, SLC4A8, SLC6A1, SLC9A4, SLCO1A2, SLITRK5, SNAP91,
SRCIN1, SRGAP3, SRRM4, STOX2, SYT1, SYT11, TMEM212, TMOD2, TRIM2, TTC3, TTC7B, TTLL7, TYRO3, UNC80, WTIP, XKR4, ZBTB20, ZBTB8A, ZBTB8B, ZNF382, ZNF385D, ZNF506, ZNF713, ZNF793, ZNF891
